Organism: Homo sapiens
Source: Orphanet rare diseases and associated genes

Associated genes (3):
- STING1 (stimulator of interferon response cGAMP interactor 1): disease-causing germline mutation(s) (gain of function), PMID:27566796
- TREX1 (three prime repair exonuclease 1): disease-causing germline mutation(s) (loss of function), PMID:27566796
- SAMHD1 (SAM and HD domain containing deoxynucleoside triphosphate triphosphohydrolase 1): disease-causing germline mutation(s) (loss of function), PMID:27566796

Disease: Familial Chilblain lupus
A rare monogenic form of cutaneous lupus erythematosus characterized by infantile or childhood onset of cold-induced erythematous papules or plaques predominantly on the fingers, toes, nose, cheeks, and ears. Recurrent ulceration of the lesions may lead to necrotic tissue destruction and mutilation. Patients may experience ischemia of the affected acral regions. Histological findings include cutaneous perivascular inflammatory infiltrates with deposits of immunoglobulins or complement.
Identifier: ORPHA:481662
Parent terms: is a Genetic skin vascular disorder; is a Rare disorder with a moyamoya angiopathy; is a Type 1 interferonopathy; is a Skin vascular disease; is a Chronic cutaneous lupus erythematosus; is a Systemic autoimmune disease; is a Type 1 interferonopathy of childhood
